# complement-mediated synapse pruning

Organism: Rattus norvegicus
Source: Gene Ontology annotations
Aspect: biological process
Evidence codes: ISO sequence orthology

Synaptic pruning mediated by complement system signaling.

Genes annotated directly: involved in, ISO (4):
- Itgam (integrin subunit alpha M)
- C1qa (complement C1q A chain)
- Trem2 (triggering receptor expressed on myeloid cells 2)
- C3 (complement C3)

Identifier: GO:0150062
Synonyms: complement-dependent synapse pruning
Parent terms: is a synapse pruning
